negative regulation of zinc ion transmembrane transport
Mus musculus, Gene Ontology annotations

Any process that stops, prevents, or reduces the frequency, rate or extent of the directed movement of zinc ions (Zn2+) from one side of a membrane to the other.

Identifier: GO:0071583
Synonyms: negative regulation of zinc ion membrane transport
Parent terms: is a regulation of zinc ion transmembrane transport; is a negative regulation of zinc ion transport; is a negative regulation of cation transmembrane transport
Regulates: negatively regulates zinc ion transmembrane transport
Child terms with annotated genes: negative regulation of zinc ion transmembrane import (1)
Aspect: biological process
Evidence codes: IMP mutant phenotype

Genes annotated directly (1):
- Pik3c2a (phosphatidylinositol-4-phosphate 3-kinase catalytic subunit type 2 alpha): acts upstream of or within, IMP PMID:23823722

Further genes annotated to more specific terms (1):
Slc30a1
